Organism: Bos taurus
Source: Gene Ontology annotations
Aspect: molecular function
Evidence codes: IBA biological aspect of ancestor; IEA electronic annotation

Genes annotated directly (4):
- HTR3A (5-hydroxytryptamine receptor 3A): enables, IBA; IEA
- HTR3B (5-hydroxytryptamine receptor 3B): enables, IBA; IEA
- HTR3C (5-hydroxytryptamine (serotonin) receptor 3C, ionotropic): enables, IEA
- LOC616094 (5-hydroxytryptamine receptor 3E): enables, IEA

GO term: serotonin-gated monoatomic cation channel activity
Enables the transmembrane transfer of a cation by a channel that opens when serotonin has been bound by the channel complex or one of its constituent parts.
Identifier: GO:0022850
Synonyms: serotonin-activated cation-selective channel activity; serotonin-gated monoatomic cation-selective channel activity
Parent terms: is a transmitter-gated monoatomic ion channel activity; is a ligand-gated monoatomic cation channel activity; is a serotonin receptor activity
